Phenotype GeneRIF
Organism: Danio rerio
Source: FishEnrichr
Each entry lists genes linked to the term through PubMed papers that mention both.

## branchiomotor neuron
Genes: adgra3, chd7, appa, vangl2, rest

## brush border epithelial cell
Genes: fabp2, pmela, fabp1b.1, cd164, adcy1a, slc34a2a, cxadr, upk3b

## cAMP biosynthetic process
Genes: npr2, pth4, 192346, mapk1, mapk3, nr4a2b, nr4a3, gper1

## calcium ion transport
Genes: rho, trim63a, fgf23, kif3a, nkd1, foxo1a, ppp3ca, tpcn2

## canonical Wnt signaling pathway
Genes: gpc4, wnt5b, wnt8a, wls, wnt3, wnt3a, wnt9a

## cardiac atrium development
Genes: nppb, nr2f1a, nkx2-5, nppa, tfpi2

## cardiac chamber formation
Genes: nppb, isl1a, pitx2, nr2f1a, nkx2.7, nppa, id4, nkx2-5

## cardiac conduction
Genes: tmem65, nkx2-5, kcnh6a, rnf207b, id4, 192346

## cardiac conduction system
Genes: tmem65, 192346, nkx2-5, gnb5b, id4

## cardiac conduction system development
Genes: tmem65, rap1gapa, 192346, nkx2-5, gnb5b, id4, popdc2

## cardiac muscle adaptation
Genes: dre-mir-143-1, vegfaa, plcg1, obscna, cmlc1

## cardiac muscle cell
Genes: vegfaa, zbtb16a, dusp6, ddx39ab, wwtr1

## cardiac muscle cell action potential
Genes: kcnh6a, hspb7, hs3st1l1, rnf207b, smyd1b, plekha7a

## cardiac muscle cell myoblast differentiation
Genes: ube4b, unc45b, prdm1a, ddx39ab, cav3, unc45a, smyd1b

## cardiac muscle cell proliferation
Genes: serpine1, notch1a, ppardb, dusp6, kdm6ba, kdm6bb, wwtr1

## cardiac muscle tissue morphogenesis
Genes: tbx5a, isl1a, nkx2.7, nkx2-5, kdm6ba, kdm6bb, wwtr1

## cardiac myofibril assembly
Genes: rap1gapa, ttn.2, smyd1a, erbb2, rbm24a, mybpc2b, hs3st1l1, smyd1b

## cardiac neural crest
Genes: sox10, nkx2-5, rad21a, med14, smarca4a, gper1, chd7

## cardiac ventricle development
Genes: tbx5a, erbb2, kdm6ba, kdm6bb, nrg1

## cardiac ventricle morphogenesis
Genes: tbx5a, vdra, nkx2-5, kdm6ba, kdm6bb, hmox1a

## cardinal system
Genes: mir126a, 192346, flt4, cxcl12a, cdh5, rasgrp4, bhlhe41, prox3

## cardiovascular system development
Genes: nppb, vegfaa, nppa, zbtb16a, wwtr1

## cartilage condensation
Genes: scfd1, loxl3b, barx1, col11a2, disp1

## cartilage development involved in endochondral bone morphogenesis
Genes: gpc4, wnt5b, wls, fam20b, xylt1, wnt9a

## cartilage element
Genes: itga8, gpc4, ptk2ab, 192346, wnt5b, fras1, kif5ba

## cartilaginous joint
Genes: itga8, gpc4, wnt5b, wls, fras1, wnt9a

## cation transport
Genes: aqp1a.1, hif1ab, dzip1l, slc30a10, atp2c1, cngk

## caudal fin blood vessel
Genes: csf3a, col9a1b, cnn2, gbf1, apln

## caudal fin morphogenesis
Genes: wnt8a, gja1b, ctnnb1, shha, serpinh1b, fn1b, pcgf1

## caudal fin skeleton
Genes: tbx5a, gja1b, sema3d, evx1, pcgf1, hapln1a, pax1b

## caudal hematopoietic tissue
Genes: LOC110438496, klf6a, mmp2, mmp9, nol9, urb2, cnr2, selp

## caudal vein
Genes: klf6a, ccn2a, tafazzin, ftr82, prdx1, yap1, egfl7

## cell differentiation in hindbrain
Genes: gbx2, gsc, brd2a, rfng, prune2, sgca, casp8, rac3b

## cell differentiation involved in pronephros development
Genes: jag1a, jag2b, jag1b, wt1a, etv4, etv5a, lrrk2, nr5a1a

## cell fate specification
Genes: sox10, fli1, lef1, cbfb, sox5, runx3

## cell migration in hindbrain
Genes: nherf1a, rfng, sgca, lrrk2, rac3b

## cell migration involved in kidney development
Genes: cep70, tfap2a, wt1a, stat3, efemp2a, lrrk2, cep131, nr5a1a

## cell migration involved in sprouting angiogenesis
Genes: npas4b, LOC101883726, dll4, trpc1, npas4a

## cell proliferation in forebrain
Genes: dre-mir-9-1, shha, rax, vegfaa, zdhhc16a, nr3c1, yap1, grna

## cell proliferation in hindbrain ventricular zone
Genes: lgr6, tp53, lgr4, klf8, met

